class I DNA-(apurinic or apyrimidinic site) endonuclease activity (GO:0140078)
Homo sapiens, miEAA, GO Annotations indirect mature

microRNAs (11):
hsa-miR-1972, hsa-miR-378a-5p, hsa-miR-5587-5p, hsa-miR-124-3p, hsa-miR-4743-5p, hsa-miR-98-5p, hsa-miR-6801-5p, hsa-miR-93-5p, hsa-miR-4650-5p, hsa-miR-16-5p, hsa-miR-92a-3p
